GKAP1 (Homo sapiens): relations recorded in curated interaction databases

GKAP1 interacts with AP3B1 (BioGRID) [PMID 26871637]; C1orf35 (IntAct/BioGRID) [PMID 32296183]; CLUH (IntAct/BioGRID) [PMID 27173435]; DCTN1 (BioGRID) [PMID 34079125]; DHFR (IntAct/BioGRID) [PMID 25416956]; DNAJC2 (BioGRID) [PMID 33957083]; ECT2 (IntAct/BioGRID) [PMID 27173435]; FAM124B (IntAct/BioGRID) [PMID 32296183]; FXR2 (IntAct/BioGRID/HPRD) [PMID 16189514]; HDDC3 (IntAct/BioGRID) [PMID 25416956]; HGS (IntAct/BioGRID/HPRD) [PMID 16189514]; HIF1A (IntAct/BioGRID) [PMID 26496610]; HSD11B1 (IntAct/BioGRID) [PMID 21988832]; IBTK (BioGRID) [PMID 29395067]; KANK2 (IntAct/BioGRID) [PMID 32296183]; KAT5 (IntAct/BioGRID) [PMID 32296183]; KIF18A (IntAct/BioGRID) [PMID 26496610]; L3MBTL2 (IntAct/BioGRID) [PMID 32296183]; LARP4B (BioGRID) [PMID 29395067]; LRRC7 (IntAct) [PMID 15647492]; MFAP1 (IntAct/BioGRID) [PMID 25416956]; NDN (IntAct/BioGRID) [PMID 24722188, 26871637]; NES (IntAct/BioGRID) [PMID 26496610]; NPHP4 (IntAct/BioGRID) [PMID 27173435]; PHOSPHO2 (IntAct/BioGRID) [PMID 32296183].
GKAP1 interacts with PRKG1 (HPRD) [PMID 10671526]; RCOR3 (IntAct/BioGRID) [PMID 32296183]; RIN2 (BioGRID) [PMID 33961781]; RPGRIP1L (IntAct/BioGRID) [PMID 26638075, 27173435]; RPP25L (IntAct/BioGRID) [PMID 27173435]; RPS20 (BioGRID) [PMID 34079125]; RPS24 (BioGRID) [PMID 34079125]; SDCBP (IntAct/BioGRID) [PMID 32296183]; SH3BP4 (IntAct/BioGRID) [PMID 18654987]; SHANK1 (IntAct) [PMID 15647492]; SNX27 (BioGRID) [PMID 34315543]; SOX18 (IntAct/BioGRID) [PMID 21988832]; STAU1 (BioGRID) [PMID 36232890]; TEFM (IntAct/BioGRID) [PMID 27173435]; TOP3B (BioGRID) [PMID 34709727]; UBQLN1 (IntAct/BioGRID/HPRD) [PMID 16713569]; UBQLN4 (IntAct/BioGRID/HPRD) [PMID 16713569]; VCL (IntAct/BioGRID) [PMID 26496610]; ZCCHC10 (IntAct/BioGRID) [PMID 32296183]; ZRANB1 (BioGRID) [PMID 35944360].